protein/peptide modification: decreased (polyhexamethylene biguanide)
Saccharomyces cerevisiae S288C, Saccharomyces Genome Database phenotype annotations

Parent terms: is a protein/peptide modification: decreased

Genes whose perturbation gives this phenotype (3):
- PMT4 (dolichyl-phosphate-mannose-protein mannosyltransferase): null, classical genetics, decrease in the O-mannosylation of Ncw2p that is stimulated in wt cells by polyhexamethylene biguani PMID:33945065
- PMT1 (dolichyl-phosphate-mannose-protein mannosyltransferase PMT1): null, classical genetics, decrease in the O-mannosylation of Ncw2p that is stimulated in wt cells by polyhexamethylene biguani PMID:33945065
- PMT2 (dolichyl-phosphate-mannose-protein mannosyltransferase PMT2): null, classical genetics, decrease in the O-mannosylation of Ncw2p that is stimulated in wt cells by polyhexamethylene biguani PMID:33945065
